Gene list: neuronal cell body
Species: Homo sapiens
Database: Harmonizome dataset COMPARTMENTS Text-mining Protein Localization Evidence Scores
Description: The portion of a neuron that includes the nucleus, but excludes cell projections such as axons and dendrites. (Gene Ontology, GO_0043025)
Set type: cellular component
Association: protein-cellular component associations from automated text-mining of biomedical literature
Measurement: association by text-mining

Genes (288):
TH, TAC1, NPY, GNRH1, SST, CHAT, NPS, NTS, CRH, GAL, ACHE, CALCA, POMC, PDYN, MARCHF7, DBH, PVALB, CCK, PNMT, GAD2, NGF, VIP, CALB1, GHRH, TRH,
SYP, ADCYAP1, CALB2, MAP2, PENK, FOS, AVP, NEFH, OPRM1, MAPT, SLC18A3, GRP, BDNF, CARTPT, PRL, GRIA4, CA4, GRIA1, PPY, HCRT, NTF3, RICTOR, MAP1B, NGFR, ENO2,
GLS, GLS2, MBP, SLC17A6, GFAP, DDC, NEFM, SYN1, BCHE, AGRP, GDNF, TPH1, DECR1, RBFOX3, HMOX2, HTR1A, NDUFB11, MAG, APP, SNCB, VN1R4, VN1R2, ZNF677, NCAM1, CDK5,
CHGA, OXT, UTS2, TACR1, NTF4, SLC17A7, ELAVL3, GAP43, TRPV1, BCS1L, GAST, PHF1, PRLH, MAP4, GRM1, GRM2, CRHR1, NPPA, ADRA2A, ADRA2C, GALP, KCTD16, DPP7, INA, NPBWR1,
GCG, UTS2B, GAD1, CHRNA4, RETREG3, SAG, IARS1, ABAT, GLUL, CEND1, NMU, TUBA1A, SLC17A8, GRIK1, ACP3, NEFL, IL17B, SLC2A8, HDC, DNM2, OPRK1, PPP1R14C, UCN, SDF4, PALM,
ESR2, PRNP, FGF2, MAOB, UTS2R, SOD2, GRM5, LEP, AIF1, NMNAT1, SLC6A1, GRIN2B, GLG1, RTN4, PSEN1, INS, TMEM100, IFT122, SCG2, KISS1R, ESR1, HCN2, ATF3, ANK2, MYO5A,
IGKV1-17, HEXA, CNP, CRCP, SCN10A, IGF1, CRHBP, ALB, CLDN11, CTSD, LEPR, SLC1A2, FTL, TECTA, OPN4, KRT79, JUN, EPM2A, TRANK1, CNTF, SLC2A12, FTH1, SNCG, ALPP, OTOS,
CA2, NPFF, GUCY2C, THY1, CRYAB, NPAT, ALPG, MT3, ALPL, NPR1, TNR, MLN, PYY, ARTN, APLNR, PDE10A, GRIN2A, NPW, ADA, CHRM4, GYPE, SYNPR, GHRL, DES, P2RX3,
SLC38A1, CA1, TAC3, GNB4, B3GAT1, TG, ELSPBP1, NMNAT3, CHRM2, ACE, PTH2, HCN1, PSPN, CDH7, SLC32A1, GRIN2D, APOE, TACR3, CNR1, TRNAU1AP, NES, CDH19, MC3R, QPCT, HTT,
CNTN6, PNPLA6, MAP1A, ENTPD5, CGA, PALMD, NOS1, DLEU2L, CASP3, PAM, GH1, PPP1R1B, TSPO, SCGN, GIGYF2, NRTN, FRMD3, TAP1, ZC3H14, CTSS, KLK1, MAOA, HYAL4, CDAN1, GCH1,
LHB, EPM2AIP1, NUCB2, TARDBP, GOT2, HAPLN4, KCNC4, SCN3A, CA13, HCN4, QKI, GRIN1, IL1B, NLN, NPPC, ACTG1, CAMK2G, IGKV3-20, GABRB2, VPS54, GLB1, GABBR1, PVR, CHRM1, TF,
SLC18A2, NRCAM, ENTPD3, MRRF, ACTB, GNG2, IGSF6, RPGRIP1, CTSB, PDE6C, ADAMTS2, CLMN, GOT1
